# SLC2A4RG

Organism: Homo sapiens
Source: miEAA, NPInter mature

microRNAs (30):
hsa-miR-140-3p, hsa-miR-19a-3p, hsa-miR-875-3p, hsa-miR-148b-3p, hsa-miR-495-3p, hsa-miR-320c, hsa-miR-3666, hsa-miR-130b-3p, hsa-miR-320e, hsa-miR-29b-1-5p, hsa-miR-548d-3p, hsa-miR-296-3p, hsa-miR-320a-3p, hsa-miR-522-3p, hsa-miR-29b-2-5p, hsa-miR-301a-3p, hsa-miR-3138, hsa-miR-4295, hsa-miR-5688, hsa-miR-2277-3p, hsa-miR-19b-1-5p, hsa-miR-320b, hsa-miR-130a-3p, hsa-miR-1299, hsa-miR-320d,
hsa-miR-454-3p, hsa-miR-3148, hsa-miR-148a-3p, hsa-miR-301b-3p, hsa-miR-744-3p
